embryonic viscerocranium morphogenesis
Xenopus laevis, Gene Ontology annotations

The process in which the anatomical structures of the viscerocranium are generated and organized during the embryonic phase. The viscerocranium is the part of the skull comprising the facial bones.

Identifier: GO:0048703
Synonyms: embryonic pharyngeal skeleton morphogenesis
Parent terms: is a embryonic morphogenesis; part of embryonic cranial skeleton morphogenesis
Aspect: biological process
Evidence codes: ISS sequence or structural similarity

Genes annotated directly (1):
- lhx1.L (LIM homeobox 1 L homeolog): acts upstream of or within, ISS
